hsa-miR-544b
Homo sapiens, Harmonizome dataset TargetScan Predicted Conserved microRNA Targets

Link: http://www.targetscan.org/cgi-bin/targetscan/vert_70/targetscan.cgi?mirg=hsa-miR-544b
Set type: microRNA
Association: target gene-microRNA associations predicted using conserved miRNA seed sequences
Measurement: association by computational motif search

Genes (788):
SPG11, SUPT4H1, CCDC62, MICOS10, SETDB1, CEP20, PRR14L, DMXL1, EML1, FYCO1, RAB32, IRS1, CREM, DMRT3, WIPF2, ERCC6L2, C12orf43, NDST3, LRRC8E, RAB11FIP2, TGFBR2, UHRF2, ADAM8, ENOSF1, SLC26A6,
CACNG3, LOXL3, RAB3B, PRRT1, SHISAL1, PUS1, HDLBP, BRMS1L, FGF5, ZNF614, PRR12, RHEBL1, POLD4, CALM1, CASKIN1, SGPL1, RBM4, PIP5K1A, CIC, SIPA1, RBM14-RBM4, ZSCAN29, SYNPO2L, IHO1, INTS14,
CACNA1I, KLC4, MICU1, MYT1, PSME3, M1AP, RNF31, ARAF, KLHL6, ATOSB, HRH1, PGF, ILDR1, ABHD3, MAP3K3, LOXL4, LMBR1L, RGPD3, ZNF609, ITGA1, SLC7A4, ZNF322, MGA, TMEM248, GRIA4,
DESI1, ARRB1, NFAT5, ARMC1, GCC2, TMEM233, BACE1, BATF3, TSPOAP1, SCMH1, SLC39A9, KAT7, HDAC7, KLF13, SYT3, ELOVL1, ZNF217, RGPD4, ALDH1L2, DNAJC27, HIF1AN, TRIM62, SECISBP2L, TRPC5OS, CHST14,
TMEM200B, RGPD8, RAB15, BTBD2, SWSAP1, EZH1, AGRN, MARK1, SHROOM3, PAN3, SEMA4F, TEX261, GJC1, KLHDC3, CBX2, UCK2, HINFP, PSTPIP2, STK24, RBM7, MMP14, IPO9, CAP1, SCML2, GRIN3A,
LSM12, PPP3CA, PTER, KCNQ4, VDR, CNNM2, MOCS1, PPP3CB, L1CAM, MAML3, PTPN1, LZTFL1, SOS2, PPM1B, SH3BP4, CDK9, MMP24, HMOX2, FBXO45, KMT5C, KCTD15, ENTPD4, CREB5, BICDL1, SMARCC1,
SLC2A12, TRAK2, HAUS3, PECAM1, ARHGEF39, MAG, AKAP12, FRMPD4, ENPP6, CSF1, PLBD2, EPHB3, CPSF6, IGF2BP3, SRC, EMID1, ACER2, PHC2, FBXL19, ATP10B, CBLL1, MYRF, SLCO2A1, ANKRD33B, USP45,
INTS6, GDPD5, STRA6, NAV1, SHPRH, RDH10, MLX, MAP3K1, RAB1B, GOPC, PSEN1, STUM, PIP4P2, PACS2, IGF2BP2, ARRDC4, GLB1L2, CCR2, PPP2R3A, WSCD2, UBN1, SIRAL2, DIP2B, NUBP2, CHTF8,
EVA1A, C1orf210, SLC44A1, CHIC1, SERP1, TBX2, LRFN4, PCLO, UBFD1, C6orf47, ENTPD3, CMTM7, SEMA4C, MIA2, MTFR1L, ITGA9, CRY2, FGFR1, MAPK8IP3, HDHD5, ITPKC, PTK2, TMEM25, ZNF264, GEMIN5,
DPP9, SMG1, CPEB3, SLC7A8, NCOA3, IPMK, ZNF805, TRAPPC2, NSD3, CYB5R4, FAABTP, CIAO2A, HOXB2, PLCXD3, LDLRAD4, ZFYVE28, ACTL6A, NAP1L1, WASHC4, PCGF3, ADCYAP1, SEZ6L, PIK3IP1, KIAA1671, NPR3,
PLAUR, HTR4, TMEM143, RGL1, PUS10, TAT, MMP11, LPGAT1, ATP11C, ZNF691, ATG2B, ZFHX4, HNF4G, FGD5, PRR29, GPR137C, HK2, CEP85, SH3BP5L, CHFR, RNF121, SLCO3A1, HOXD9, SLC35G1, ZIC3,
DOCK11, DESI2, RTP1, LPP, RBM41, HSPA5, COL24A1, MEOX2, IKZF2, TMEM41B, ACTMAP, FOXK2, AMOT, SLC25A44, CASP2, PDLIM2, TTC7A, GFUS, SLC39A8, RUSC2, CD248, RIMS2, TOMM40L, TOMM40, GLT8D1,
IRX2, BTC, NEO1, SYN2, LGI3, EPB41L4B, COL21A1, PHF23, ARF5, PKD1, MICALL1, TBC1D9B, CCDC120, CCN3, EIF5A, LRCH4, MED12, KIAA0319L, CAPN3, FEN1, ZNF397, RETREG2, VEGFA, NLRC5, LATS2,
ATP13A3, CPT1A, TDRKH, AP4E1, ATP8B1, MNT, LYN, SLC17A7, INSR, KIF16B, CDCA7L, ACVR2A, CUL1, ANO3, GGA2, IBSP, BAZ1A, UST, POLE3, FBXL3, CADM2, ACSL6, HOMER1, SYPL2, RASGRP3,
RBBP5, CSNK1G1, RASSF5, ESCO1, GTF2H1, ESYT1, KALRN, RETREG3, RP2, PCTP, TXNRD1, ELAPOR2, H3-3B, PLPPR5, KCNH1, FBXO11, RNF43, CORO2A, GNAL, TENT4B, FAM53B, PDK3, IMPDH1, CEBPG, DIXDC1,
AACS, ABI2, EHD2, CRELD1, BACH2, VSIG10, PLXNA4, OTUD3, CTPS2, TRPS1, PPIP5K1, ZNF281, TAFAZZIN, PLCB3, ZNF646, CCP110, APTX, BLTP3A, BCLAF3, PITPNC1, POLD3, L3MBTL4, RBM38, HDX, ALPK3,
ZNF48, RFTN2, ARNT, RANBP9, AHCTF1, LIMD1, PURB, LYPLA2, ARHGAP1, ESRRG, FAM13A, NAGA, FBN3, ARL5A, ZNF704, PTPRE, KLHL9, DHX35, USP33, PDE4D, STK10, NPC1, FIGN, HTT, GATA6,
ALDH1A2, TRIM44, BMP2, UNC80, CHURC1-FNTB, HOMER2, ZNF783, PPIA, FNTB, STK4, ULK2, WIPF3, ADAM10, BMP1, RALGAPA2, NRP1, PER1, ARID3B, ZNF740, TRAF4, RCE1, ZNF687, FKBP5, AXL, BRPF3,
CIBAR2, MAPK14, FOXP1, HPGD, ANAPC16, PTPN2, NECTIN2, FBXO33, LAD1, LIN28A, LGR4, RMND5A, CCNT2, NRN1, KIF21A, CCND2, ENTPD1, PDE1B, SERTAD3, SPIRE2, LOXL1, GRM5, BMF, IGDCC3, ADNP2,
LCLAT1, RGS10, IRF2, ERMP1, ACTA1, CACUL1, NMNAT2, ZNF146, AKAP19, GNA12, KIF21B, TM9SF4, SRRM3, POMGNT1, LDLRAP1, PRDM15, VCPIP1, LIMD2, CTBP1, FAM135B, SRGAP2, IDE, TMEM134, PDZD2, SEMA7A,
ZBTB9, PAQR8, NUDCD3, CAND2, GCK, TAX1BP3, UBE2L3, SEMA4B, FAM131B, NEURL1B, WNK3, DLX3, TMEM120B, SPTSSA, SLC45A3, SBNO2, ERBB3, HTR7, YBX2, POLR3G, KDELR1, BCL2L1, TMEM121, DCTN1, SCARF2,
CTSA, SGSM3, TPD52L2, ABL2, APPBP2, TMEM127, PPP1R12A, SLC14A1, PDE3B, CDKN1A, N4BP2, KSR2, THRB, BAZ2A, ZNF710, PAG1, GFOD2, ADAMTS15, LY6E, SOCS4, ZBTB7A, RASL10B, STAC2, ABHD12, AREL1,
CCDC93, FAM81A, ANXA11, LDLR, PHACTR2, ZNF451, MYOG, TRIM9, FNDC3B, DPF2, DLL4, POGLUT1, SYT11, AKT1S1, ITGAL, DTX4, SGSM2, BBC3, PTAR1, HIF3A, SMARCD1, CACNG2, SLC68A1, TRPV4, MAPKAPK2,
TTBK1, RAI14, LIMK1, NXPE3, IQSEC2, NATD1, HCN4, ALG9, CTBP2, TMBIM6, JOSD1, ZFYVE1, PCDH17, TMX1, TTPAL, SLC39A13, HDAC5, CTLA4, RIMKLA, ADAM11, ATXN3, NXPH3, CACNB3, SENP1, PODNL1,
EML4, SPSB1, NRM, BAP1, FBXO41, PXMP4, BCL7A, KLHDC7A, SNPH, SLC25A1, USP13, FIGNL2, SLC27A4, TNPO1, CAPN15, PARVA, SPHK2, ZNF516, B3GAT1, DEDD2, RAC3, ARHGEF7, RFWD3, C1GALT1, ZSWIM4,
TMEM263, BCL2L2, NKPD1, ABCC4, UBASH3B, SLC25A53, PPM1E, TLN2, UBN2, MGLL, MTMR3, MPPED1, GDF11, PPT2, B3GLCT, NINJ1, TMEM184B, SLC4A7, ONECUT2, ZNF664, POLR2F, ULK3, TRIM66, CEP170B, MARVELD1,
SLAIN2, OTP, STX3, NUFIP2, ZFYVE16, FOSB, KLF16, ARRDC1, TNRC6A, GUCD1, TMEM151B, TMEM64, COL11A2, CEP41, ITGA10, PAQR4, UVRAG, UNK, SYNGAP1, ITGA5, PARM1, NAIF1, NMNAT1, HAPLN4, ZBTB41,
DPY19L1, LYPD6, C2orf68, VPS37D, STIM1, VPS36, PAPOLG, RBFOX2, PELI2, PLEKHB2, CACNB1, RAPGEF3, ITSN2, BDP1, RNF4, PTPN3, CEP350, SRCIN1, SLC1A2, IPCEF1, ATF7, MCFD2, ZBTB47, MLLT6, AHCYL2,
EIF1AD, RPS6KA6, RORA, EPB41, SRF, CALU, PAX2, WWC2, WASF3, CCNL2, VANGL1, RNF44, ENTPD7, ATXN7L3, PLXNA2, DGKE, ELMOD2, NFIB, ARHGAP26, PTGS2, ARPP19, CCDC117, SZRD1, CPLX1, USP12,
OTULIN, RAB22A, OSBPL8, TTC33, SEMA5A, SLC11A2, HIC2, TNRC6B, PLXNA1, SLC8A2, PI4K2A, DVL3, FAM107B, MAP3K2, KLHL24, SORBS1, SGSM1, MARK2, EPB41L5, TANC2, LIN28B, LCOR, SP1, TMEM229B, PRTG,
CREB1, BTBD7, PPP1R9A, SRRM4, TFDP2, VANGL2, ADAM19, EIF4EBP2, UNC5D, WDR37, ZBTB46, RNF41, SOX12, SLC9A8, CLCN5, SLC7A6, WASF2, ADARB1, SPCS3, MAPT, BTBD3, KIF3B, SMPD3, ZDHHC9, FOXK1,
CALN1, KLF3, GPR173, ZNF618, CHST3, RSBN1, TRIM67, SLC31A1, MLXIP, CTDSP2, E2F2, BCL2, TNRC6C
